GO term: pericyte cell differentiation
Species: Mus musculus
Database: Gene Ontology annotations
Description: The process in which a relatively unspecialized cell acquires the specialized features of a pericyte cell.
Identifier: GO:1904238
Parent terms: is a cell differentiation
Child terms with annotated genes: mesangial cell differentiation (7)
Aspect: biological process
Evidence codes: IDA direct assay; IMP mutant phenotype

Genes annotated directly (4):
- Spi1 (Spi-1 proto-oncogene): involved in, IMP (part of hindlimb skin; part of forelimb skin; part of midbrain) PMID:28329690
- Tgfb2 (transforming growth factor, beta 2): involved in, IMP (part of skin of back) PMID:28329690
- Epha2 (Eph receptor A2): acts upstream of or within, IMP PMID:19443703
- Abcg2 (ATP binding cassette subfamily G member 2 (Junior blood group)): acts upstream of or within, IDA PMID:28463231

Further genes annotated to more specific terms (7):
Notch1 Osr1 Pdgfb Cd34 Acta2 Gpr4 Foxc2
